Organism: Homo sapiens
Source: ChEA3 tissue library, hematopoietic
Content: genes co-expressed with the factor in samples of this tissue

Co-expressed genes (300):
RP11-1195F20.7, ZKSCAN8, KRT2, FMO11P, MTND3P16, AC007326.12, CYCSP40, NECAP1P2, TAF13P2, TAS2R14, OR2G2, RPL12P9, MT3, RP5-1132H15.2, POU2AF3, AC018880.1, CTD-2267D19.4, ILF2P2, RP11-475I24.1, RPL35AP12, CTD-2267D19.7, SLC25A51P3, RPL5P16, MSANTD3, RP11-216M21.4,
ZNF665, ZNF33CP, CRIPTOP5, ENTREP2, SIRPAP1, HSPE1P14, MDM2, TRPV5, STK38, RP11-420H19.1, SLC5A2, RPL39P34, ACTG1P13, RP11-81M19.1, AC006427.2, TPT1P2, PEBP1P1, C1orf50, DUXAP8, RNF145, RP4-539M6.18, RPL5P27, CTD-2110K23.1, LRRC3B, RP11-213G2.3,
EXOSC10, UEVLD, RP11-1079K10.1, RP11-244H18.4, ZNF280D, RP11-1217F2.17, MRPL50P4, CTA-714B7.4, MARCHF8, GPR135, RP11-203I16.7, HLA-DOA, DUSP5P2, HSPD1P6, BIRC2, MLANA, ADCY10P1, AC092798.2, PHKBP1, USP9YP14, FKTN, CHKA, RP11-435O11.5, UBE2Q2P1, SUGT1P3,
KATNA1, TAF6L, RPL21P41, DNHD1, RWDD2B, OR9H1, POM121L7P, CALCB, MECR, RPSAP36, GCM2, ONECUT1, DDX55, ACOXL, AC025750.7, RPL9P16, MAST4, RPL5P18, SPIRE2, TRIM64DP, DUSP21, IGHVIII-20-2, CRHBP, CYMP, ELMOD1,
AC012501.3, HMGN2P47, FAM3B, SNRPEP7, PAK6, RPSAP24, FRMPD3, DIXDC1, SERPINB11, MYCT1, LILRA4, SPDYE7P, C17orf75, RAB21, KRTAP7-1, SMPD4P1, RP11-632K20.8, CFAP206, P2RX7, SPATA31D2P, E2F2, SPG7, RP3-366N23.4, GAPDHP40, ATP9B,
EID2B, COPB1, TECTB, PINK1, RP11-235E17.2, RP11-528A10.1, NFASC, CD24P2, EMC1, HNRNPA3P10, RP1-179N16.3, MESP2, NSG1, DRG2, PRKAA1, POLR3GP2, NSRP1, RP11-503N18.5, KIF27, DHODH, AC015922.7, OLFML1, PSEN1, PCDHA9, GAGE12B,
WNT4, RP11-33E15.1, EEF1A1P28, RP11-215A21.2, PHLPP2, PGAM4P1, MRPL18, ACOT6, RPS6P20, MPPED2, NME3, CTC-260E6.9, RCC2P6, NEMF, FAM117B, RAB11FIP1P1, MINK1, MTND5P7, RPL23AP75, LRRC56, INHBE, AC004953.1, SHLD2, FRMD4A, ARMC5,
RFESDP1, MTCO2P22, VDAC1P8, ASIP, PPFIBP1, ANKRD62, ST3GAL5, AAMDC, FGFBP2, C1DP2, AC105342.1, GDF5, RXYLT1, CLBA1, DNM1P49, A1BG, ZNF841, RP11-532L16.1, UTP18, MAB21L3, RPL35AP19, ZDHHC14, PPIAL4E, RP11-17M15.2, NOS3,
SHROOM3, ZNF181, AC092638.2, UBE2F-SCLY, GUCY1B1, RP11-1396O13.15, ATP6V0A4, MTPAP, FUT2, GZMB, RP11-613M10.8, SETBP1, RP3-347M6.2, CTD-3018O17.6, GZMM, SCML1, CSRP2, RPS21P4, RP11-617J18.1, CYP4F62P, RPL13AP3, KLRK1, MORF4, UBE2Q2P2, IFT74,
TMEM67, RP11-325O24.1, RP11-16L9.1, PRH1, AC133141.1, SYNE4, BRD3OS, TIGD6, GLIPR1L1, CEP68, DNAH10OS, TMEM116, HMGB1P24, DNM1P28, MTND2P30, QDPR, RP11-57C19.6, TMEM106C, ATG7, RP11-382B18.6, ZNF283, DOCK8-AS1, GNLY, ADAM29, DCLK3,
PUM2, RP11-274J2.1, CYP20A1, RP11-410L14.1, GLP1R, SLC1A6, OR4K17, RADIL, WNT9A, CES4A, DLGAP1, LRRC37A9P, KCNE4, RPSAP46, CTC-447K7.1, AF038458.4, LIME1, HGS, APBA1, CTD-2262B20.1, SLC4A5, DBP, AC005086.3, TRDC, WASHC2EP,
HRH1, RP11-108M12.2, IL12RB1, GP2, NIM1K, PPP1R3F, CX3CL1, ZNF382, CDIN1, RP11-507K13.6, PMCHL2, SDCCAG8, UQCRHL, EFCAB5, IL17F, SLC17A8, MTFMT, NLRP8, UBA52P7, SMIM29, MOGAT3, AGBL1, B3GAT2, FBXO27, DR1

Transcription factor: ZNF683 (zinc finger protein 683)
